Organism: Caenorhabditis elegans
Source: WormBase phenotype annotations

Genes whose perturbation gives this phenotype (12):
- par-2 (RING-type domain-containing protein): (allele) WBPaper00001032
- xnd-1 (X chromosome NonDisjunction factor): (allele) WBPaper00048566
- mes-1 (Protein mes-1): (allele) WBPaper00001477
- anr-1 (ncRNA): (RNAi) WBPaper00048953
- him-14 (MutS protein homolog him-14): (allele) WBPaper00048566; (RNAi) WBPaper00038112
- nos-2 (Nanos-type domain-containing protein): (allele) WBPaper00048566; (RNAi) WBPaper00038112
- par-1 (Serine/threonine-protein kinase par-1): (allele) WBPaper00035176
- glp-4 (Valine--tRNA ligase): (allele) WBPaper00031961
- par-3 (PDZ domain-containing protein;Partitioning defective protein 3): (allele) WBPaper00001032
- set-1 (Histone-lysine N-methyltransferase set-1;SET domain-containing protein): (RNAi) WBPaper00048953
- glp-1 (glp-1/Notch intracellular domain): (allele) WBPaper00027157; (allele) WBPaper00040352
- eef-1A.1 (Elongation factor 1-alpha): (allele) WBPaper00031961

Phenotype: no germ line
Animals lack all germline progenitor cells, thereby resulting in the complete absence of a germline.
Identifier: WBPhenotype:0000215
Synonyms: no germline
Parent terms: is a germ cell development variant; is a tissue phenotype
